Organism: Homo sapiens
Source: Harmonizome dataset PFOCR Pathway Figure Associations 2024
Set type: pathway
Association: protein-pathway associations extracted from figures in published literature
Measurement: association by literature curation

Genes (21):
- RAC2 (Rac family small GTPase 2)
- ITGB2 (integrin subunit beta 2)
- MB (myoglobin)
- PROS1 (protein S)
- FST (follistatin)
- C3 (complement C3)
- PLG (plasminogen)
- PROC (protein C, inactivator of coagulation factors Va and VIIIa)
- BDKRB2 (bradykinin receptor B2)
- JAM3 (junctional adhesion molecule 3)
- C2 (complement C2)
- CHRD (chordin)
- ITGAL (integrin subunit alpha L)
- MASP1 (MBL associated serine protease 1)
- BMP6 (bone morphogenetic protein 6)
- FGB (fibrinogen beta chain)
- F2 (coagulation factor II, thrombin)
- SMAD3 (SMAD family member 3)
- SERPINF2 (serpin family F member 2)
- DCN (decorin)
- TGFBR1 (transforming growth factor beta receptor 1)

Gene set: PMC2871799__F6
Human endometrial receptivity (Pathway Figure Optical Character Recognition, )
Study: PMC2871799
Link: https://pfocr.wikipathways.org/figures/PMC2871799__F6.html
